Organism: Drosophila melanogaster
Source: Alliance of Genome Resources disease annotations
Evidence codes: IEA electronic annotation

Associated genes (1):
- CG17687 (uncharacterized protein): implicated via orthology, IEA based on CFAP43 (Hsa), Cfap43 (Mmu)

Disease: spermatogenic failure 19
A spermatogenic failure that is characterized by autosomal recessive inheritance of sperm flagellar morphological abnormalities that has material basis in mutation in the CFAP43 gene on chromosome 10q25.
Identifier: DOID:0070170
Synonyms: SPGF19
Parent terms: is a autosomal recessive disease; is a spermatogenic failure
